Organism: Homo sapiens
Source: miEAA, miRPathDB GO Biological process mature

microRNAs (4):
hsa-miR-27a-3p, hsa-miR-324-5p, hsa-miR-561-3p, hsa-miR-92b-3p

microRNA set: vesicle transport along actin filament
